# Pulmonary hypoplasia familial primary

Organism: Homo sapiens
Source: Enrichr library Rare Diseases GeneRIF ARCHS4 Predictions
Set type: genes associated with a disease
Resource: https://www.ncbi.nlm.nih.gov/gene/about-generif

Genes (200):
ABCA13, ADGB, AGBL2, AGR3, AK7, ALDH3B1, ALPK3, ANKRD66, APOBEC4, AQP3, ARMC3, ATP2A2, ATP2C2, BPIFB1, C11orf16, C11orf97, C1orf87, C7orf57, CABCOCO1, CACNG6, CAPN9, CAPS, CAPSL, CCDC146, CCDC17,
CCDC187, CCDC190, CCDC33, CCDC40, CCDC60, CCDC78, CD164L2, CDHR3, CDHR4, CDS1, CELSR1, CFAP100, CFAP126, CFAP141, CFAP157, CFAP184, CFAP206, CFAP263, CFAP276, CFAP43, CFAP44, CFAP45, CFAP46, CFAP52, CFAP57,
CFAP65, CFAP70, CFAP73, CFAP90, CFAP91, CFAP99, CHST9, CIBAR2, CIMAP3, CIMIP1, CIMIP2B, CLIC6, CLMN, CLXN, CNGA4, CR392000.1, CRACDL, CROCC, CROCC2, CTNND1, CXCL17, CYP2B7P, CYP2F1, CYP4B1, DCDC2B,
DHRS9, DNAAF1, DNAH1, DNAH10, DNAH11, DNAH12, DNAH2, DNAH3, DNAH5, DNAH6, DNAH7, DNAI1, DNAI2, DNAJA4, DNALI1, DRC1, DRC3, DRC7, DTHD1, DUOX1, DYNLRB2, DZIP1L, ECRG4, ECT2L, ELF3,
EPAS1, EPHX1, ERICH3, FAM216B, FAM81B, FANK1, FHAD1, FOXJ1, FRMPD2, FXYD3, FYCO1, GAS2L2, GSTA1, GSTA2, H6PD, HIPK3, HOATZ, HYDIN, IFT172, KCTD12, KIAA1671, KIF13A, KIF19, LDLRAD1, LOC102723475,
LRP11, LRRC10B, LRRC23, LRRC43, LRRC46, LRRC71, MAP3K19, MAPK15, MORN5, MS4A8, MSMB, MUC15, MUC16, MUC20, MYH14, NEK10, NHLRC4, NWD1, ODAD2, ODAD4, PDLIM5, PLEKHG7, PLEKHS1, PROS1, PRR29,
ROPN1L, RP1, RP11-467J12.4, RRAD, RSPH1, RSPH4A, SAXO2, SCGB1A1, SCGB3A1, SGMS2, SLC20A2, SLC22A4, SLC34A2, SLC44A4, SNTN, SPAG17, SPAG6, SPATA18, SPEF1, SPEF2, SRD5A2, ST6GALNAC2, STOML3, SVIL, TACC2,
TBC1D8, TEKT1, TEKT4, TIPE1, TJP3, TMC4, TMEM190, TMEM231, TMT1A, TOGARAM2, TPPP3, TSPAN1, TSPAN19, TTLL9, TUBA4B, UBXN10, UNC45B, VWA3A, VWA3B, WDR38, WFDC2, WFDC6, WNT9A, ZBBX, ZMYND10
